Organism: Mus musculus
Source: miEAA, miRWalk GO mature

microRNAs (4):
mmu-miR-24-3p, mmu-miR-425-5p, mmu-miR-340-5p, mmu-mir-137

microRNA set: GO0034720 histone h3 k4 demethylation
